hypotonic response
Sus scrofa, Gene Ontology annotations

Any process that results in a change in state or activity of a cell or an organism (in terms of movement, secretion, enzyme production, gene expression, etc.) as a result of detection of, or exposure to, a hypotonic environment, i.e. an environment with a lower concentration of solutes than the organism or cell.

Identifier: GO:0006971
Synonyms: hypo-osmotic response
Parent terms: is a response to osmotic stress
Child terms with annotated genes: cellular hypotonic response (4)
Aspect: biological process
Evidence codes: IEA electronic annotation

Genes annotated directly (1):
- SLC12A5 (solute carrier family 12 member 5): involved in, IEA

Further genes annotated to more specific terms (4):
AQP5, SLC4A11, TRPV4, MYLK
